microRNA set: MINDY3
Species: Homo sapiens
Database: miEAA, miRTarBase mature

microRNAs (1):
- hsa-miR-183-5p
